Curated Gene Ontology annotations of one organism
Evidence codes: ISS sequence or structural similarity

protein serine kinase activity (molecular function, GO:0106310)
- HOG1 (Mitogen-activated protein kinase HOG1): enables, ISS

Organism: Wallemia sebi
